traf3
Homo sapiens, Harmonizome dataset GeneRIF Biological Term Annotations

TNF receptor-associated factor 3. The protein encoded by this gene is a member of the TNF receptor associated factor (TRAF) protein family. TRAF proteins associate with, and mediate the signal transduction from, members of the TNF receptor (TNFR) superfamily. This protein participates in the signal transduction of CD40, a TNFR family member important for the activation of the immune response. This protein is found to be a critical component of the lymphotoxin-beta receptor (LTbetaR) signaling complex, which induces NF-kappaB activation and cell death initiated by LTbeta ligation. Epstein-Barr virus encoded latent infection membrane protein-1 (LMP1) can interact with this and several other members of the TRAF family, which may be essential for the oncogenic effects of LMP1. Several alternatively spliced transcript variants encoding three distinct isoforms have been reported. [provided by RefSeq, Dec 2010] (NCBI Entrez Gene Database, 7187)

Set type: biological term
Association: gene-biological term associations from literature-supported statements describing functions of genes
Measurement: association by literature curation

Genes (35):
BIRC2, BIRC3, CD40, DIABLO, EDA2R, IFNB1, IFT54, JUN, LTBR, MAP3K14, MAVS, MIR32, NFKB1, NFKB2, NFKBIA, NMRAL1, OTUB1, OTUB2, RETN, RIGI, RIPK2, RNF216, SRC, STAP2, TANK,
TBK1, TLR3, TNFRSF13C, TRAF2, TRAF3, TRAF3IP2, TRAF3IP3, TRAF5, TRAF6, ZMYND11
